Organism: Homo sapiens
Source: Enrichr library DisGeNET
Set type: genes associated with a disease
Resource: https://www.disgenet.org

Genes (16):
DSG4 FAS FBN1 HSPG2 KRT81 KRT83 KRT86 LMNA LTBP3 PKP1 PTPN22 SCARF2 SLC39A4 SMOC1 SOX10 XYLT2

Gene set: Abnormality of the eyebrow
